Organism: Homo sapiens
Source: Harmonizome dataset GeneRIF Biological Term Annotations
Set type: biological term
Association: gene-biological term associations from literature-supported statements describing functions of genes
Measurement: association by literature curation

Genes (69):
ITGB1, SPHK2, GAP43, SOST, PTGS2, TRAF2, GDNF, CREB3L4, SPNS2, EGFR, S1PR4, GATA6, PDGFB, PIK3CG, CREB3, CCN2, ASAH2, PLD2, HDAC2, TLR1, S1PR5, PIK3C2A, F2R, CTTN, PIK3C2B,
CDKN1C, SLC9A1, ADIPOQ, MYLK, SERPINE1, PTEN, NFKB1, MMP9, TLR2, APOM, CREB1, MAPK14, HDAC1, WNT10B, PLD1, SGPP2, SGPP1, ICAM1, SGPL1, STK11, S1PR1, CAMKK2, IGFBP3, IL27, ABCA1,
PLA2G4A, PDGFRB, DUSP1, RAC1, AKT1, MBTPS2, S1PR3, ENPP2, ITGB4, MBTPS1, BMP6, CDC42, NOS3, S1PR2, SPP1, CCN1, SPHK1, STAT3, APOA1

Gene set: s1p
